Organism: Mus musculus
Source: Enrichr library MGI Mammalian Phenotype Level 4 2024
Set type: genes associated with a phenotype
Resource: http://www.informatics.jax.org/

Genes (30):
Apela, Braf, Cluh, Ctcf, Dlg1, Egfr, Ehmt1, ERVFRD-1, Erf, Fancl, Fxn, Gins3, Hdac8, Hells, Hs3st1, Krt8, Lin28a, Mark2, Nipbl, Nosip, Pex2, Picalm, Plag1, Pnpla1, Pole4,
Raf1, Scrib, Syde1, Xbp1, Zfp296

Gene list: Decreased Embryo Weight MP:0009429
